# nucleosome organization

Organism: Homo sapiens
Source: Harmonizome dataset GO Biological Process Annotations 2015
Set type: biological process

A process that is carried out at the cellular level which results in the assembly, arrangement of constituent parts, or disassembly of one or more nucleosomes. (Gene Ontology, GO_0034728)

Genes (121):
- ANP32B (acidic nuclear phosphoprotein 32 family member B)
- ANP32E (acidic nuclear phosphoprotein 32 family member E)
- ARID1A (AT-rich interaction domain 1A)
- ARID2 (AT-rich interaction domain 2)
- ASF1A (anti-silencing function 1A histone chaperone)
- ASF1B (anti-silencing function 1B histone chaperone)
- ATRX (ATRX chromatin remodeler)
- BRD2 (bromodomain containing 2)
- BRDT (bromodomain testis associated)
- CABIN1 (calcineurin binding protein 1)
- CENPA (centromere protein A)
- CENPC (centromere protein C)
- CENPH (centromere protein H)
- CENPI (centromere protein I)
- CENPK (centromere protein K)
- CENPL (centromere protein L)
- CENPM (centromere protein M)
- CENPN (centromere protein N)
- CENPO (centromere protein O)
- CENPP (centromere protein P)
- CENPQ (centromere protein Q)
- CENPT (centromere protein T)
- CENPU (centromere protein U)
- CENPW (centromere protein W)
- CHAF1A (chromatin assembly factor 1 subunit A)
- CHAF1B (chromatin assembly factor 1 subunit B)
- CHD5 (chromodomain helicase DNA binding protein 5)
- CTCF (CCCTC-binding factor)
- DAXX (death domain associated protein)
- H1-0 (H1.0 linker histone)
- H1-1 (H1.1 linker histone, cluster member)
- H1-10 (H1.10 linker histone)
- H1-2 (H1.2 linker histone, cluster member)
- H1-3 (H1.3 linker histone, cluster member)
- H1-4 (H1.4 linker histone, cluster member)
- H1-5 (H1.5 linker histone, cluster member)
- H1-6 (H1.6 linker histone, cluster member)
- H1-8 (H1.8 linker histone)
- H2AB1 (H2A.B variant histone 1)
- H2AC25 (H2A clustered histone 25)
- H2AX (H2A.X variant histone)
- H2BC1 (H2B clustered histone 1)
- H2BC11 (H2B clustered histone 11)
- H2BC12 (H2B clustered histone 12)
- H2BC13 (H2B clustered histone 13)
- H2BC14 (H2B clustered histone 14)
- H2BC15 (H2B clustered histone 15)
- H2BC17 (H2B clustered histone 17)
- H2BC18 (H2B clustered histone 18)
- H2BC21 (H2B clustered histone 21)
- H2BC26 (H2B clustered histone 26)
- H2BC3 (H2B clustered histone 3)
- H2BC5 (H2B clustered histone 5)
- H2BC9 (H2B clustered histone 9)
- H2BW1 (H2B.W histone 1)
- H2BW2 (H2B.W histone 2)
- H3-4 (H3.4 histone, cluster member)
- HAT1 (histone acetyltransferase 1)
- HIRA (histone cell cycle regulator)
- HJURP (Holliday junction recognition protein)
- HMGA1 (high mobility group AT-hook 1)
- HMGB2 (high mobility group box 2)
- HP1BP3 (heterochromatin protein 1 binding protein 3)
- IPO4 (importin 4)
- ITGB3BP (integrin subunit beta 3 binding protein)
- KAT6A (lysine acetyltransferase 6A)
- KAT6B (lysine acetyltransferase 6B)
- KNL1 (kinetochore scaffold 1)
- MACROH2A1 (macroH2A.1 histone)
- MACROH2A2 (macroH2A.2 histone)
- MCM2 (minichromosome maintenance complex component 2)
- MIS18A (MIS18 kinetochore protein A)
- MIS18BP1 (MIS18 binding protein 1)
- NAA60 (N-alpha-acetyltransferase 60, NatF catalytic subunit)
- NAP1L1 (nucleosome assembly protein 1 like 1)
- NAP1L2 (nucleosome assembly protein 1 like 2)
- NAP1L3 (nucleosome assembly protein 1 like 3)
- NAP1L4 (nucleosome assembly protein 1 like 4)
- NAP1L5 (nucleosome assembly protein 1 like 5)
- NASP (nuclear autoantigenic sperm protein)
- NFE2 (nuclear factor, erythroid 2)
- NPM1 (nucleophosmin 1)
- OIP5 (Opa interacting protein 5)
- PADI4 (peptidyl arginine deiminase 4)
- PAF1 (PAF1 component of Paf1/RNA polymerase II complex)
- PSME4 (proteasome activator subunit 4)
- RBBP4 (RB binding protein 4, chromatin remodeling factor)
- RBBP7 (RB binding protein 7, chromatin remodeling factor)
- RNF8 (ring finger protein 8)
- RSF1 (remodeling and spacing factor 1)
- RUVBL1 (RuvB like AAA ATPase 1)
- SART3 (spliceosome associated factor 3, U4/U6 recycling protein)
- SET (SET nuclear proto-oncogene)
- SETD2 (SET domain containing 2, histone lysine methyltransferase)
- SETSIP (SET like protein)
- SHPRH (SNF2 histone linker PHD RING helicase)
- SMARCA4 (SWI/SNF related BAF chromatin remodeling complex subunit ATPase 4)
- SMARCA5 (SNF2 related chromatin remodeling ATPase 5)
- SMARCB1 (SWI/SNF related BAF chromatin remodeling complex subunit B1)
- SMARCC1 (SWI/SNF related BAF chromatin remodeling complex subunit C1)
- SMARCC2 (SWI/SNF related BAF chromatin remodeling complex subunit C2)
- SMARCD1 (SWI/SNF related BAF chromatin remodeling complex subunit D1)
- SMARCD2 (SWI/SNF related BAF chromatin remodeling complex subunit D2)
- SMARCD3 (SWI/SNF related BAF chromatin remodeling complex subunit D3)
- SMARCE1 (SWI/SNF related BAF chromatin remodeling complex subunit E1)
- SMYD3 (SET and MYND domain containing 3)
- SOX9 (SRY-box transcription factor 9)
- STRA13
- SUPT16H (SPT16 homolog, facilitates chromatin remodeling subunit)
- SYCP3 (synaptonemal complex protein 3)
- TNP1 (transition protein 1)
- TSPY2 (testis specific protein Y-linked 2)
- TSPY4 (testis specific protein Y-linked 4)
- TSPY8 (testis specific protein Y-linked 8)
- TSPYL1 (TSPY like 1)
- TSPYL2 (TSPY like 2)
- TSPYL4 (TSPY like 4)
- TSPYL5 (TSPY like 5)
- TSPYL6 (TSPY like 6)
- UBN1 (ubinuclein 1)
- ZNHIT1 (zinc finger HIT-type containing 1)

Link: http://amigo.geneontology.org/amigo/term/GO:0034728
